Organism: Rattus norvegicus
Source: Gene Ontology annotations
Aspect: biological process
Evidence codes: IDA direct assay; IEA electronic annotation; IEP expression pattern; IMP mutant phenotype; ISO sequence orthology; ISS sequence or structural similarity

Genes annotated directly (64):
- Pax6 (paired box 6): involved in, IEP PMID:19619535
- Gdf1 (growth differentiation factor 1): involved in, IEA
- Ranbp1l1 (RAN binding protein 1 like 1): involved in, IEP PMID:25341891
- Wdr35 (WD repeat domain 35): involved in, IEP PMID:18472094
- Nr1h4 (nuclear receptor subfamily 1, group H, member 4): involved in, IEP PMID:27090119; IDA PMID:29235094
- Slc10a1 (solute carrier family 10 member 1): involved in, IEP PMID:27090119
- Wnk4 (WNK lysine deficient protein kinase 4): involved in, IEA; ISO
- Adss1 (adenylosuccinate synthase 1): involved in, IEP PMID:10636885
- Serpine1 (serpin family E member 1): involved in, IDA PMID:23378038
- Reg3b (regenerating family member 3 beta): involved in, IEP PMID:11854617
- Sox10 (SRY-box transcription factor 10): involved in, IEP PMID:24403178
- Ppp1r9b (protein phosphatase 1, regulatory subunit 9B): involved in, IEP PMID:16844384
- Eef1a1 (eukaryotic translation elongation factor 1 alpha 1): involved in, IEP PMID:21390260
- Rapgef3 (Rap guanine nucleotide exchange factor 3): involved in, IEP PMID:18276108
- Ehmt2 (euchromatic histone lysine methyltransferase 2): involved in, IEP PMID:22880885
- Rbm22 (RNA binding motif protein 22): involved in, ISS; IEA; ISO
- Tlr3 (toll-like receptor 3): involved in, IEP PMID:15661832
- Cad (carbamoyl-phosphate synthetase 2, aspartate transcarbamylase, and dihydroorotase): involved in, IEP PMID:8548770
- Umps (uridine monophosphate synthetase): involved in, IEP PMID:6134725
- Abca1 (ATP binding cassette subfamily A member 1): involved in, IEP PMID:21554872
- Hspa5 (heat shock protein family A (Hsp70) member 5): involved in, IEP PMID:18757512
- Ren (renin): involved in, IEP PMID:21963836
- Fbp1 (fructose-bisphosphatase 1): involved in, ISS; IEA; ISO
- Abcb11 (ATP binding cassette subfamily B member 11): involved in, IEP PMID:27090119
- Cxcr4 (C-X-C motif chemokine receptor 4): involved in, IEP PMID:20613717
- Slco1a4 (solute carrier organic anion transporter family, member 1a4): involved in, IEP PMID:27090119
- Ppm1e (protein phosphatase, Mg2+/Mn2+ dependent, 1E): involved in, IEA; ISO
- Chek2 (checkpoint kinase 2): involved in, IEP PMID:21745814
- Mmp1 (matrix metallopeptidase 1): involved in, IEP PMID:19847888
- Qdpr (quinoid dihydropteridine reductase): involved in, IEP PMID:2484967
- Kcne2 (potassium voltage-gated channel subfamily E regulatory subunit 2): involved in, IDA PMID:10219239; ISO
- Txn1 (thioredoxin 1): involved in, IEP PMID:20453393
- Fgf21 (fibroblast growth factor 21): involved in, IEP PMID:23118742
- Slc18a2 (solute carrier family 18 member A2): involved in, IMP PMID:20007701
- Cdh13 (cadherin 13): involved in, IEP PMID:12559965
- Ager (advanced glycosylation end product-specific receptor): involved in, IEP PMID:22467055
- Edn1 (endothelin 1): involved in, IEP PMID:8129032
- Asic2 (acid sensing ion channel subunit 2): involved in, IDA PMID:12736332
- Prkaa1 (protein kinase AMP-activated catalytic subunit alpha 1): involved in, IEP PMID:27090119
- Ep300 (EP300 lysine acetyltransferase): involved in, IEP PMID:20888352
- Myc (MYC proto-oncogene, bHLH transcription factor): involved in, IEP PMID:17886230; ISO
- Eftud2 (elongation factor Tu GTP binding domain containing 2): involved in, IEP PMID:24793618
- Kcnd2 (potassium voltage-gated channel subfamily D member 2): involved in, IEP PMID:17293496
- Adm (adrenomedullin): involved in, IEP PMID:12193565
- Ranbp1 (RAN binding protein 1): involved in, IEP PMID:25341891
- Gas6 (growth arrest specific 6): involved in, IDA (has input warfarin; has input sirolimus) PMID:18374201; IEA; ISO
- Itgb3 (integrin subunit beta 3): involved in, IEP PMID:12242040
- Kcnc1 (potassium voltage-gated channel subfamily C member 1): involved in, IEP PMID:11543764
- Bcl2l1 (Bcl2-like 1): involved in, IEP PMID:18483861
- Ugt1a1 (UDP glucuronosyltransferase family 1 member A1): involved in, IEP PMID:8632018
- Nme1 (NME/NM23 nucleoside diphosphate kinase 1): involved in, IEP PMID:11082283
- Ddc (dopa decarboxylase): involved in, IEP PMID:18602388
- Hsf1 (heat shock transcription factor 1): involved in, IEP PMID:21988238
- Ppm1f (protein phosphatase, Mg2+/Mn2+ dependent, 1F): involved in, ISS; IEA; ISO
- Ccl2 (C-C motif chemokine ligand 2): involved in, IEP PMID:16331110
- Esr2 (estrogen receptor 2): involved in, IEP PMID:19279558
- Egr1 (early growth response 1): involved in, IEP PMID:21354245
- Ppp1r15a (protein phosphatase 1, regulatory subunit 15A): involved in, IEP PMID:23274394
- Ppat (phosphoribosyl pyrophosphate amidotransferase): involved in, IEP PMID:3012070
- Th (tyrosine hydroxylase): involved in, IEP PMID:18602388
- Vegfa (vascular endothelial growth factor A): involved in, IEP PMID:22326847
- Egfr (epidermal growth factor receptor): involved in, IEP PMID:21276422; IEP PMID:21389970
- Abcc2 (ATP binding cassette subfamily C member 2): involved in, IEP PMID:27090119
- Hif1a (hypoxia inducible factor 1 subunit alpha): involved in, IEP PMID:20193759

Genes annotated directly: acts upstream of or within, ISO (30):
Abcc9, Aim2, Akap5, Blm, Braf, Ccl4, Crkl, E2f1, Fancb, Gstm1, Gstm3, Il1b, Kcnq2, Kcnq3, Mcm7, Mylk, Nfe2l2, Nos2, Pcna, Pde4a, Pde4b, Ppp1r12a, Ppp1r14a, Prkaa2, Prnp,
Rb1, Recql5, Rnf149, Slamf8, Tfrc

Genes annotated directly: involved in, ISO (11):
Cd69 Pde2a Acer2 Uchl1 Cers1 Kcnh2 Ankrd1 Adipoq Nkx3-1 Tp53 Kcnq1

Genes annotated directly: involved in, ISS; ISO (4):
- Crhbp (corticotropin releasing hormone binding protein)
- Gpld1 (glycosylphosphatidylinositol specific phospholipase D1)
- Htr1b (5-hydroxytryptamine receptor 1B)
- Mef2c (myocyte enhancer factor 2C)

Further genes annotated to more specific terms (123):
Aadac, Abhd10, Acaa1a, Acaa1b, Acsl1, Ahr, Ahrr, Aip, Aldh2, Aox1, Aox2, Aox3, Aox4, As3mt, Bphl, Cbr1, Cbr1l1, Cbr1l2, Cryz, Cyp1a1, Cyp1a2, Cyp1b1, Cyp26a1, Cyp26b1, Cyp2a1,
Cyp2a2, Cyp2a3, Cyp2ab1, Cyp2ac1, Cyp2b1, Cyp2b12, Cyp2b14, Cyp2b15, Cyp2b2, Cyp2b21, Cyp2b3, Cyp2c11, Cyp2c12, Cyp2c13, Cyp2c22, Cyp2c23, Cyp2c24, Cyp2c6, Cyp2c6v1l1, Cyp2c7, Cyp2c7l1, Cyp2d1, Cyp2d2, Cyp2d3, Cyp2d4,
Cyp2d5, Cyp2e1, Cyp2f4, Cyp2g1, Cyp2j16, Cyp2j3, Cyp2j4, Cyp2s1, Cyp2t1, Cyp2u1, Cyp2w1, Cyp3a2, Cyp3a23-3a1, Cyp3a9, Cyp46a1, Cyp4b1, Dnaja2, Dpyd, Fmo1, Fmo2, Fmo3, Fmo4, Fmo5, Fmo6, Grin1,
Gsta1, Gsta2, Gsta3, Gsta4, Gsta5, Gsta6, Gstm2, Gstm4, Gstm5, Gstm5l, Gstm6, Gstm7, Gsto1, Gsto2, Gstp1, Gstt1, Guk1, Hemk2, Hnf4a, LOC103691092, LOC120098584, LOC134485234, Nceh1, Nos1, Nr1i2,
Nudt15, Pon3, Prkce, Rbbp9, Rora, Rorc, Slco1b2, Sult1a1, Sult1b1, Sult1c3, Sult2a1, Tpmt, Ugt1a2, Ugt1a5, Ugt1a6a, Ugt1a8, Ugt1a9, Ugt2a1, Ugt2a3, Ugt2b1, Ugt2b7, Upp2, Vkorc1

GO term: cellular response to xenobiotic stimulus
Any process that results in a change in state or activity of a cell (in terms of movement, secretion, enzyme production, gene expression, etc.) as a result of a stimulus from a xenobiotic, a compound foreign to the organism exposed to it. It may be synthesized by another organism (like ampicilin) or it can be a synthetic chemical.
Identifier: GO:0071466
Parent terms: is a response to xenobiotic stimulus; is a cellular response to chemical stimulus
Child terms with annotated genes: xenobiotic metabolic process (129)
